# gout

Organism: Saccharomyces cerevisiae S288C
Source: Alliance of Genome Resources disease annotations
Evidence codes: IEA electronic annotation

An arthritis that has material basis in uric acid crystal deposits located in joint.

Associated genes (4):
- PRS4 (ribose phosphate diphosphokinase subunit PRS4): implicated via orthology, IEA based on PRPS1 (Hsa)
- ADP1 (putative ATP-dependent permease ADP1): implicated via orthology, IEA based on ABCG2 (Hsa)
- PRS3 (ribose phosphate diphosphokinase subunit PRS3): implicated via orthology, IEA based on PRPS1 (Hsa)
- PRS2 (ribose phosphate diphosphokinase subunit PRS2): implicated via orthology, IEA based on PRPS1 (Hsa)

Identifier: DOID:13189
Synonyms: articular gout; Gouts
Parent terms: is a purine-pyrimidine metabolic disorder; is a arthritis; is a Crystal Arthropathies
